Organism: Drosophila melanogaster
Source: Gene Ontology annotations
Aspect: biological process
Evidence codes: IMP mutant phenotype

Genes annotated directly (2):
- mfr (misfire): involved in, IMP PMID:17386097
- snky (sneaky): involved in, IMP PMID:17092953; IMP PMID:9630751

GO term: sperm plasma membrane disassembly
The gradual disintegration of the sperm plasma membrane following insemination. This process is seen in Drosophila after entry of the entire sperm, surrounded by its plasma membrane, into the egg.
Identifier: GO:0035045
Synonyms: sperm plasma membrane breakdown; sperm plasma membrane catabolism; sperm plasma membrane degradation
Parent terms: is a plasma membrane organization; is a cellular process involved in reproduction in multicellular organism; is a membrane disassembly; part of single fertilization
